# R8AL

Organism: Caenorhabditis elegans
Source: Alliance of Genome Resources curated wild-type expression

Post-embryonic cell of pedigree TL.appaaaaa, male sensory rays, neuron, striated rootlet.

Genes expressed here (27):
- arl-13 (ADP-ribosylation factor-like protein 13B): (Nematoda Life Stage, in situ reporter) PMID:15314642
- arl-6 (ADP-ribosylation factor-like protein 6): (Nematoda Life Stage, in situ reporter) PMID:15314642
- bbs-1 (BBSome complex member BBS1): (Nematoda Life Stage, in situ reporter) PMID:14520415
- bbs-2 (BBSome complex member bbs-2): (Nematoda Life Stage, in situ reporter) PMID:14520415
- bbs-5 (BBSome complex member bbs-5): (Nematoda Life Stage, in situ reporter) PMID:15137946
- bbs-8 (Tetratricopeptide repeat protein 8): (Nematoda Life Stage, in situ reporter) PMID:14520415
- ceh-13 (Homeobox protein ceh-13): (Nematoda Life Stage, in situ reporter) PMID:12812794
- che-13 (Intraflagellar transport protein che-13): (Nematoda Life Stage, in situ reporter) PMID:12651157
- che-2 (WD_REPEATS_REGION domain-containing protein): (Nematoda Life Stage, in situ reporter) PMID:10518500
- dmd-3 (Doublesex- and mab-3-related transcription factor dmd-3): (Nematoda Life Stage, in situ reporter) PMID:18550714
- dop-4 (Dopamine receptor 4): (Nematoda Life Stage, in situ reporter) PMID:16001968
- eat-20 (Abnormal pharyngeal pumping eat-20): (Nematoda Life Stage, immunohistochemistry) PMID:10655217
- ida-1 (Receptor-type tyrosine-protein phosphatase-like ida-1): (Nematoda Life Stage, in situ reporter) PMID:11086294
- ins-2 (putative insulin-like peptide beta-type 2): (Nematoda Life Stage, in situ reporter) PMID:11274053
- ldb-1 (LIM domain-binding protein 1;LIM interaction domain-containing protein): (Nematoda Life Stage, in situ reporter) PMID:10993673
- lov-1 (Location of vulva defective 1): (Nematoda Life Stage, in situ reporter) PMID:10517638
- mab-20 (Semaphorin-2A): (Nematoda Life Stage, in situ reporter) PMID:10648234
- mab-21 (Protein male abnormal 21): (Nematoda Life Stage, in situ reporter) PMID:11500979
- mab-23 (DM domain-containing protein mab-23): (Nematoda Life Stage, in situ reporter) PMID:12231628
- mab-3 (Protein male abnormal 3): (Nematoda Life Stage, in situ reporter) PMID:11003845
- mec-6 (Mechanosensory abnormality protein 6): (Nematoda Life Stage, in situ reporter) PMID:12478294
- osm-12 (BBSome complex member bbs-7): (Nematoda Life Stage, in situ reporter) PMID:14520415
- osm-5 (Intraflagellar transport protein 88 homolog): (Nematoda Life Stage, in situ reporter) PMID:11290289; (Nematoda Life Stage, immunohistochemistry) PMID:11290289
- pkd-2 (Polycystin-2): (Nematoda Life Stage, in situ reporter) PMID:10517638; (Nematoda Life Stage, in situ reporter) PMID:18261976; 2 more
- sop-3 (Mediator complex subunit 1;Mediator of RNA polymerase II transcription subunit 1.1): (Nematoda Life Stage, in situ reporter) PMID:11171401
- ten-1 (EGF-like domain-containing protein;Teneurin-1;Tox-GHH domain-containing protein): (Nematoda Life Stage, in situ reporter) PMID:15936327
- unc-130 (Forkhead box protein unc-130): (Nematoda Life Stage, in situ reporter) PMID:11018016

Identifier: WBbt:0003994
Synonyms: TL.appaaaaa
Parent terms: is a post-embryonic cell; is a R8A; part of ray 8 left
